Organism: Candida albicans SC5314
Source: Gene Ontology annotations
Aspect: biological process
Evidence codes: IEA electronic annotation

Genes annotated directly (2):
- CAALFM_C112570CA (Elongator subunit): acts upstream of or within, IEA
- ELP3 (Elongator subunit): acts upstream of or within, IEA

GO term: regulation of cytoplasmic translational fidelity
Any process that modulates the ability of the cytoplasmic translational apparatus to interpret the genetic code.
Identifier: GO:0140018
Parent terms: is a regulation of translational fidelity; is a regulation of cytoplasmic translational elongation
